# Rad6-Rad18 complex

Organism: Saccharomyces cerevisiae S288C
Source: Gene Ontology annotations
Aspect: cellular component
Evidence codes: IBA biological aspect of ancestor; IDA direct assay; IPI physical interaction

A ubiquitin ligase complex found to be involved in post-replicative bypass of UV-damaged DNA and UV mutagenesis. In S. cerevisiae, the complex contains the ubiquitin conjugating enzyme Rad6 and Rad18, a protein containing a RING finger motif and a nucleotide binding motif. The yeast Rad6-Rad18 heterodimer has ubiquitin conjugating activity, binds single-stranded DNA, and possesses single-stranded DNA-dependent ATPase activity.

Genes annotated directly (2):
- RAD18 (E3 ubiquitin-protein ligase RAD18): part of, IPI PMID:7926769; IDA PMID:9287349; IBA
- RAD6 (E2 ubiquitin-conjugating protein RAD6): part of, IPI PMID:7926769; IDA PMID:9287349

Identifier: GO:0097505
Parent terms: is a ubiquitin ligase complex
